Set: PRRT3-AS1
Species: Homo sapiens
Database: Enrichr library lncHUB lncRNA Co-Expression
Set type: genes whose expression correlates most with the named gene across public RNA-seq samples
Resource: https://amp.pharm.mssm.edu/lnchub/

Genes (100):
ZNF593 NAA10 TRIM39-RPP21 RPP21 MON1A UFSP1 ZNF787 RPL39 DDX49 DUS1L TMEM160 JAGN1 UQCC3 ZNF574 PRR7 PDCD2L SLX9 BCS1L BCL2L12 BOLA3 PAM16 TOMM40 TRMT61A GAR1 NCBP2AS2
CD320 ADAT3 RPL18A MRPS2 MRTO4 ACTL10 CCDC86 LSMEM2 TMEM161A HGH1 RPS15 ZNHIT2 HYAL3 FBXL6 MRPS12 ALG3 NDUFAF8 NHP2 RPS2 RPP40 SRM CATSPERH RFT1 RPL29 COA4
MRPL4 ETV2 MRPS34 C8orf82 ZNF511 ZBTB45 SLC52A2 MRPL12 UBE2S EXOSC4 RUVBL2 NPRL2 FAM174C C11orf98 ATAD3A CCDC51 MCAT QPCTL PUSL1 AKT1S1 IFRD2 RPUSD3 GEMIN7 CENPX SLC33A2
BOLA2-SMG1P6 EIF2B4 C19orf73 CTU1 TMEM223 HMBS IMP4 BOP1 RRP9 PYCR3 POC1A MRPL37 TMEM177 CLPP YDJC IMPDH2 LBHD1 SAC3D1 PRR19 EXOSC5 DHX34 ADISSP RPUSD1 ZFPL1 RPL32
